trichinosis
Homo sapiens, Rat Genome Database disease ontology annotations

A parasitic helminthiasis infectious disease that involves parasitic infection of animals and humans by Trichinella spiralis, Trichinella nativa or Trichinella britovi. Intestinal invasion causes diarrhea, abdominal pain and vomiting. Larval migration into muscle tissues can cause periorbital and facial edema, conjunctivitis, fever, myalgias, splinter hemorrhages, rashes, and blood eosinophilia. Myocarditis, central nervous system involvement, and pneumonitis can also occur.

Identifier: DOID:9784
Synonyms: human trichinelloses; Human Trichinellosis; trichinella spiralis infection; Trichinelliases; Trichinelliasis; Trichinelloses
Parent terms: is a Enoplida Infections
Evidence codes: ISO sequence orthology

Genes annotated directly (6):
- SLC6A4 (solute carrier family 6 member 4): ISO PMID:16336502
- SLC17A8 (solute carrier family 17 member 8): ISO PMID:22160634
- IL10 (interleukin 10): ISO PMID:23465441
- TSLP (thymic stromal lymphopoietin): disease progression, ISO PMID:23024277
- LTA (lymphotoxin alpha): ISO PMID:19564380
- TNF (tumor necrosis factor): ISO PMID:19564380
